# trimethylamine-N-oxide reductase (cytochrome c) activity

Organism: Escherichia coli K-12
Source: Gene Ontology annotations
Aspect: molecular function
Evidence codes: IBA biological aspect of ancestor; IDA direct assay; IEA electronic annotation; IMP mutant phenotype

Catalysis of the reaction: trimethylamine + 2 (ferricytochrome c)-subunit + H2O = trimethylamine-N-oxide + 2 (ferrocytochrome c)-subunit + 2 H+.

Genes annotated directly (3):
- bisC (biotin sulfoxide reductase): enables, IBA
- torZ (trimethylamine N-oxide reductase 2): enables, IDA PMID:11004177; IEA; IBA
- torA (trimethylamine N-oxide reductase 1): enables, IMP PMID:18522945; IMP PMID:2512991; IDA PMID:8639717; IEA; 1 more

Complexes and other annotated entities (1):
- Trimethylamine-N-oxide reductase TorAC complex: enables, IDA PMID:11056172

Identifier: GO:0050626
Parent terms: is a oxidoreductase activity, acting on other nitrogenous compounds as donors, cytochrome as acceptor
